Organism: Mus musculus
Source: miEAA, GO Annotations indirect mature

microRNAs (5):
- mmu-miR-301b-3p
- mmu-miR-7a-5p
- mmu-miR-186-5p
- mmu-miR-24-3p
- mmu-miR-19b-3p

microRNA set: positive regulation of hydrogen sulfide biosynthetic process (GO:1904828)
